sensitive to high osmolarity
Schizosaccharomyces pombe, PomBase single-locus phenotype annotations

A cell phenotype observed in the vegetative growth phase of the life cycle in which cells show increased sensitivity to conditions of high osmolarity.

Identifier: FYPO:0000081
Synonyms: decreased growth during cellular response to high osmolarity; decreased vegetative cell population growth during cellular response to high osmolarity; hypersensitive to high osmolarity; sensitive to high osmolarity during vegetative growth; sensitive to hyperosmotic conditions
Parent terms: is a sensitive to osmotic stress

Genes whose perturbation gives this phenotype (17):
- asp1 (inositol hexakisphosphate kinase/inositol pyrophosphate synthase): asp1-delta1 (partial_amino_acid_deletion, Knockdown, cell growth assay) PMID:10388810
- atf1 (Atf-CREB family transcription factor Atf1): atf1delta (deletion, cell growth assay) PMID:8824587
- dad2 (DASH complex subunit Dad2): hos2-M10 (partial_amino_acid_deletion, Not assayed or wild type, cell growth assay) PMID:9748434
- dad5 (DASH complex subunit Dad5): dad5delta (deletion, cell growth assay) PMID:10879493; hos3-M26 (unknown, Not assayed or wild type, cell growth assay) PMID:10879493; hos3-M26 (unknown, Not assayed or wild type, cell growth assay) PMID:9748434
- gad8 (serine/threonine protein kinase (AGC family) Gad8): gad8delta (deletion, cell growth assay) PMID:21035342
- msy2 (MS ion channel protein 2): msy2delta (deletion, cell growth assay) PMID:22910366; msy2delta (deletion, microscopy) PMID:22910366
- pmk1 (MAP kinase Pmk1): pmk1delta (deletion, cell growth assay) PMID:9135147
- rad24 (14-3-3 protein Rad24): sam4-Q70* (partial_amino_acid_deletion, Not assayed or wild type, cell growth assay) PMID:19584544
- rgp1 (protein sat1): rgp1delta (deletion, cell growth assay) PMID:21035342
- ric1 (Rab-specific(Ryh1/Ypt6) Ric1-Rgp1 guanyl-nucleotide exchange factor subunit Ric1/Sat4): ric1delta (deletion, cell growth assay) PMID:21035342
- ryh1 (Rab family GTPase Ryh1): hos1-M6 (unknown, Not assayed or wild type, cell growth assay) PMID:9748434; ryh1delta (deletion, cell growth assay) PMID:21035342; ryh1delta (deletion, cell growth assay) PMID:9748434
- sin1 (MAP kinase-interacting protein Sin1): sin1-L310H (amino_acid_mutation, Not assayed or wild type, cell growth assay) PMID:28264193; sin1delta (deletion, cell growth assay) PMID:21035342; sin1delta (deletion, cell growth assay) PMID:28264193; 6 more
- skb5 (Shk1 kinase-binding protein 5): skb5delta (deletion, cell growth assay) PMID:10593886
- srp7 (ncRNA): srp7-A162C,C164G (nucleotide_mutation, Not assayed or wild type, cell growth assay) PMID:8390662; srp7-A154U (nucleotide_mutation, Not assayed or wild type, cell growth assay) PMID:8382769; srp7-A154U (nucleotide_mutation, Not assayed or wild type, cell growth assay) PMID:8041618; 24 more
- sty1 (mitogen-activated protein kinase Sty1): sty1delta (deletion, cell growth assay) PMID:8824587; sty1delta (deletion, cell growth assay) PMID:8557102; spc1-M13 (unknown, Not assayed or wild type, cell growth assay) PMID:8824587
- tor1 (TORC2 serine/threonine protein kinase Tor1): tor1delta (deletion, cell growth assay) PMID:21035342
- wis1 (mitogen-activated protein kinase kinase Wis1): wis1delta (deletion, cell growth assay) PMID:8557102; wis1-AAA (amino_acid_mutation, Not assayed or wild type, cell growth assay) PMID:9718372; wis1-AA (amino_acid_mutation, Not assayed or wild type, cell growth assay) PMID:9718372
